regulation of locomotion involved in locomotory behavior (GO:0090325)
Caenorhabditis elegans, WormEnrichr library GO Biological Process 2018

Set type: genes annotated to a Gene Ontology biological process

Genes (20):
- rund-1 (RUN domain-containing protein)
- usp-46 (Ubiquitin carboxyl-terminal hydrolase 46)
- ric-19 (Resistance to inhibitors of cholinesterase protein 19)
- uev-1 (Ubiquitin-conjugating enzyme E2 )
- che-2 (WD_REPEATS_REGION domain-containing protein)
- gcy-12 (Receptor-type guanylate cyclase gcy-12)
- unc-108 (Ras-related protein Rab-2)
- cccp-1 (CARD domain-containing protein)
- wdr-48 (WD repeat-containing protein 48 homolog)
- wdr-20 (WD repeat-containing protein 20 homolog;WD_REPEATS_REGION domain-containing protein)
- vps-52 (Vacuolar protein sorting-associated protein 52 homolog)
- vps-50 (Vps54_N domain-containing protein)
- rig-6 (Contactin rig-6)
- eipr-1 (EARP-interacting protein 1)
- csp-3 (Non-catalytic caspase homolog csp-3)
- unc-31 (Calcium-dependent secretion activator)
- egl-21 (Carboxypeptidase E)
- egl-3 (Neuroendocrine convertase 2)
- vps-53 (Vacuolar protein sorting-associated protein 53 homolog)
- vps-51 (Vacuolar protein sorting-associated protein 51 homolog)
